# decreased protein localization to pericentric heterochromatin at centromere outer repeat region

Organism: Schizosaccharomyces pombe
Source: PomBase single-locus phenotype annotations

A cell phenotype observed in the vegetative growth phase of the life cycle in which the localization of a protein to heterochromatin at centromere outer repeat regions is decreased.

Genes whose perturbation gives this phenotype (40):
- ago1 (argonaute): ago1-F276A (amino_acid_mutation, Not assayed or wild type, Chromatin immunoprecipitation experiment) PMID:17310250; ago1-D580A (amino_acid_mutation, Not assayed or wild type, Chromatin immunoprecipitation experiment) PMID:17310250; ago1-D580A (amino_acid_mutation, Not assayed or wild type, Chromatin immunoprecipitation experiment) PMID:18345014; 4 more
- arb1 (argonaute inhibitor protein 1): arb1delta (deletion, Chromatin immunoprecipitation experiment) PMID:17310250
- chp1 (heterochromatin (HP1) family chromodomain protein Chp1): chp1-W44G (amino_acid_mutation, Not assayed or wild type, Chromatin immunoprecipitation experiment) PMID:15475954; chp1delta (deletion, Chromatin immunoprecipitation experiment) PMID:20211136
- chp2 (heterochromatin (HP1) family chromodomain protein Chp2): chp2delta (deletion, Chromatin immunoprecipitation experiment) PMID:19443688
- cid12 (poly(A) polymerase Cid12): cid12delta (deletion, Chromatin immunoprecipitation experiment) PMID:15607976
- clr3 (class 2 histone deacetylase Clr3): clr3-375 (unknown, Not assayed or wild type, Chromatin immunoprecipitation experiment) PMID:11283354
- clr4 (histone lysine H3-K9 methyltransferase (Suv39) Clr4): clr4-R320H (amino_acid_mutation, Not assayed or wild type, Chromatin immunoprecipitation experiment) PMID:11283354; clr4-G378S (amino_acid_mutation, Not assayed or wild type, Chromatin immunoprecipitation experiment) PMID:11283354; clr4-G486D (amino_acid_mutation, Not assayed or wild type, Chromatin immunoprecipitation experiment) PMID:11283354; 10 more
- cul4 (CLRC complex subunit, cullin 4): cul4-1 (fusion_or_chimera, Not assayed or wild type, Chromatin immunoprecipitation experiment) PMID:16127433; cul4-1 (fusion_or_chimera, Not assayed or wild type, Chromatin immunoprecipitation experiment) PMID:18345014
- cut3 (condensin complex SMC subunit Smc4): cut3-477 (amino_acid_mutation, Not assayed or wild type, Chromatin immunoprecipitation experiment) PMID:26832414
- dcr1 (dicer): dcr1delta (deletion, Chromatin immunoprecipitation experiment) PMID:18345014; dcr1delta (deletion, Chromatin immunoprecipitation experiment) PMID:26443059; dcr1delta (deletion, Chromatin immunoprecipitation experiment) PMID:20211136; 1 more
- dpb3 (DNA polymerase epsilon Dpb3): dpb3delta (deletion, Chromatin immunoprecipitation experiment) PMID:29109278
- dpb4 (DNA polymerase epsilon subunit Dpb4): dpb4delta (deletion, Chromatin immunoprecipitation experiment) PMID:33693625
- dri1 (RNA-binding protein involved in heterochromatin assembly Dri1): dri1delta (deletion, Chromatin immunoprecipitation experiment) PMID:33693625
- epe1 (Jmjc domain-containing protein Epe1): epe1+ (wild_type, Overexpression, Chromatin immunoprecipitation experiment) PMID:30573453; epe1delta (deletion, Chromatin immunoprecipitation experiment) PMID:36617881; epe1-H297A (amino_acid_mutation, Not assayed or wild type, Chromatin immunoprecipitation experiment) PMID:31206516
- gcn5 (SAGA complex histone acetyltransferase catalytic subunit Gcn5): gcn5delta (deletion, Chromatin immunoprecipitation experiment) PMID:39747188
- hht2 (histone H3 h3.2): hht2-K9R (amino_acid_mutation, Not assayed or wild type, Chromatin immunoprecipitation experiment) PMID:18345014; hht2-K4R (amino_acid_mutation, Not assayed or wild type, Chromatin immunoprecipitation experiment) PMID:20299449
- hrr1 (helicase Hrr1): hrr1delta (deletion, Chromatin immunoprecipitation experiment) PMID:15607976
- ino80 (chromatin-remodeling ATPase Ino80): ino80-K873A (amino_acid_mutation, Not assayed or wild type, Chromatin immunoprecipitation experiment) PMID:39747188
- lem2 (LEM domain nuclear inner membrane protein Heh1/Lem2): lem2delta (deletion, Chromatin immunoprecipitation experiment) PMID:26744419
- lid2 (Lid2 complex histone demethylase subunit Lid2): lid2-j (unknown, Not assayed or wild type, cell growth assay) PMID:18957202
- mis4 (adherin Mis4): mis4-367 (amino_acid_mutation, Not assayed or wild type, Chromatin immunoprecipitation experiment) PMID:21300781
- mit1 (SHREC complex ATP-dependent chromatin remodeller Mit1): mit1delta (deletion, Chromatin immunoprecipitation experiment) PMID:24662054
- mst2 (histone acetyltransferase Mst2): mst2delta (deletion, Chromatin immunoprecipitation experiment) PMID:39747188
- pcf1 (histone H3-H4 chaperone, CAF assembly factor (CAF-1) complex subunit A Pcf1): pcf1delta (deletion, Chromatin immunoprecipitation experiment) PMID:18761674
- php3 (CCAAT-binding factor complex subunit Php3): php3-L12R (amino_acid_mutation, Not assayed or wild type, Chromatin immunoprecipitation experiment) PMID:39747188
- php5 (CCAAT-binding factor complex histone fold subunit Php5): php5-A112D,R113D (amino_acid_mutation, Not assayed or wild type, Chromatin immunoprecipitation experiment) PMID:39747188
- pol1 (DNA-directed DNA polymerase alpha catalytic subunit POL1): swi7-1 (amino_acid_mutation, Not assayed or wild type, Chromatin immunoprecipitation experiment) PMID:11387218
- psc3 (mitotic cohesin complex non-SMC subunit Psc3): psc3-4T (unknown, Not assayed or wild type, microscopy) PMID:11780129
- psm3 (cohesin subunit Psm3): psm3-K105R,K106R (amino_acid_mutation, Not assayed or wild type, Chromatin immunoprecipitation experiment) PMID:21300781
- rad25 (14-3-3 protein Rad25): rad25delta (deletion, Chromatin immunoprecipitation experiment) PMID:38048463
- raf1 (CLRC ubiquitin ligase complex WD repeat subunit Raf1/Dos1): raf1delta (deletion, cell growth assay) PMID:18957202
- rbm10 (RNA-binding protein): rbm10delta (deletion, Chromatin immunoprecipitation experiment) PMID:33468217
- rdp1 (RNA-directed RNA polymerase (RDRC) Rdp1): rdp1-D903A (amino_acid_mutation, Not assayed or wild type, Chromatin immunoprecipitation experiment) PMID:18345014; rdp1-D903A (amino_acid_mutation, Not assayed or wild type, Western blot assay) PMID:15615848; rdp1-D903A (amino_acid_mutation, Not assayed or wild type, Chromatin immunoprecipitation experiment) PMID:15615848; 1 more
- rik1 (CLRC ubiquitin ligase complex WD repeat protein Rik1): rik1-304 (unknown, Not assayed or wild type, Chromatin immunoprecipitation experiment) PMID:11283354
- rsc1 (RSC complex bromodomain subunit Rsc1): rsc1delta (deletion, Chromatin immunoprecipitation experiment) PMID:39747188
- sgf73 (SAGA complex deubiquitinating submodule subunit Sgf73): sgf73delta (deletion, Chromatin immunoprecipitation experiment) PMID:26443059
- sir2 (histone deacetylase, Sirtuin family, NAD-dependent Sir2): sir2delta (deletion, Co-immunoprecipitation experiment) PMID:12867036
- SPOM_SPAC4H3.06 (uncharacterized protein): rss1delta (deletion, Chromatin immunoprecipitation experiment) PMID:38048463
- stc1 (CLRC complex-Argonaute linker protein Stc1): stc1delta (deletion, microscopy) PMID:20211136
- swi6 (heterochromatin (HP1) family chromodomain protein Swi6): swi6delta (deletion, Chromatin immunoprecipitation experiment) PMID:22990236; swi6delta (deletion, Chromatin immunoprecipitation experiment) PMID:19443688; swi6delta (deletion, Chromatin immunoprecipitation experiment) PMID:15615848; 1 more

Further genes annotated to more specific terms (1):
eso1

Identifier: FYPO:0002386
Synonyms: deceased protein localization to heterochromatin at centromere otr; decreased protein localisation to heterochromatin at centromere outer repeat; decreased protein localization to centromere outer repeat heterochromatin; decreased protein localization to heterochromatin at centromere outer repeat during vegetative growth; decreased protein localization to heterochromatin at centromeric outer repeat
Parent terms: is a decreased protein localization to pericentric heterochromatin
Child terms with annotated genes: decreased maintenance of protein localization to pericentric heterochromatin at centromere outer repeat (2)
